# adult VNC perineurial glial cell

Organism: Drosophila melanogaster
Source: Alliance of Genome Resources curated wild-type expression

Perineurial glial cell of the adult ventral nerve cord. These cells have a varied morphology, ranging from elongated to square-shaped, with orientation mostly along the medial-lateral axis (Kremer et al., 2017).

Genes expressed here (1):
- Vmat (Vesicular monoamine transporter): (adult stage, in situ reporter) PMID:32314735

Identifier: FBbt:00049485
Synonyms: adult TAG perineurial glial cell; adult thoracico-abdominal ganglion perineurial glial cell; adult ventral nerve cord PNG; adult ventral nervous system PNG; adult VNC PNG; adult VNS perineurial glial cell
Parent terms: is a CNS perineurial glial cell; is a adult perineurial glial cell; is a adult CNS glial cell; part of adult ventral nerve cord
